Organism: Mus musculus
Source: CellMarker 2.0
Tissue: Dorsal root ganglion
Condition: normal

Marker genes (4):
- Hapln4 (hyaluronan and proteoglycan link protein 4): experiment (PMID 32810432)
- Mrgprd (MAS-related GPR, member D): experiment (PMID 32810432)
- Nefh (neurofilament, heavy polypeptide): experiment (PMID 32810432)
- Tac1 (tachykinin 1): experiment (PMID 32810432)

Cell type: Neuron, Dorsal root ganglion
Cell Ontology: CL:0000540
Papers: Transcriptional Reprogramming of Distinct Peripheral Sensory Neuron Subtypes after Axonal Injury. Neuron 2020 (PMID 32810432)
